Organism: Mus musculus
Source: Gene Ontology annotations
Aspect: biological process
Evidence codes: IEA electronic annotation; IMP mutant phenotype; ISO sequence orthology

Genes annotated directly (11):
- Dnaaf1 (dynein, axonemal assembly factor 1): involved in, IEA; ISO
- Dpcd (deleted in primary ciliary dyskinesia): acts upstream of or within, IMP PMID:20080492
- Foxj1 (forkhead box J1): acts upstream of or within, IMP PMID:10873152
- Ift38 (intraflagellar transport 38): acts upstream of or within, IMP (occurs in embryo) PMID:23742838
- Ift57 (intraflagellar transport 57): acts upstream of or within, IMP (occurs in embryo) PMID:17027958
- Megf8 (multiple EGF-like-domains 8): acts upstream of or within, IMP PMID:32203821; IMP PMID:32966817 | involved in, IMP (happens during embryo development) PMID:24052814; IEA; ISO
- Mosmo (modulator of smoothened): acts upstream of or within, IMP PMID:34486668
- Nme7 (NME/NM23 family member 7): acts upstream of or within, IMP PMID:20080492
- Pkd1l1 (polycystic kidney disease 1 like 1): acts upstream of or within, IMP PMID:20080492
- Snai1 (snail family zinc finger 1): acts upstream of or within, IMP (occurs in embryo) PMID:16801545
- Zic3 (zinc finger protein of the cerebellum 3): involved in, IMP PMID:23184148; IMP PMID:23303524

Further genes annotated to more specific terms (133):
- Notch1 (notch 1)
- Dnah5 (dynein, axonemal, heavy chain 5)
- Dand5 (DAN domain family member 5, BMP antagonist)
- Acvr2b (activin receptor IIB)
- Mib1 (MIB E3 ubiquitin protein ligase 1)
- Invs (inversin)
- Cer1 (cerberus 1, DAN family BMP antagonist)
- Pierce2 (piercer of microtubule wall 2)
- Cited2 (Cbp/p300-interacting transactivator, with Glu/Asp-rich carboxy-terminal domain, 2)
- Dnaaf11 (dynein axonemal assembly factor 11)
- Gata4 (GATA binding protein 4)
- Pierce1 (piercer of microtubule wall 1)
- Foxf1 (forkhead box F1)
- Cimap3 (ciliary microtubule associated protein 3)
- Foxh1 (forkhead box H1)
- Ripply2 (ripply transcriptional repressor 2)
- Epb41l5 (erythrocyte membrane protein band 4.1 like 5)
- Dnai1 (dynein axonemal intermediate chain 1)
- Fgf8 (fibroblast growth factor 8)
- Wnt5a (WNT family member 5A)
- Ovol2 (ovo like zinc finger 2)
- Cc2d2a (coiled-coil and C2 domain containing 2A)
- Wnt3a (WNT family member 3A)
- Bicc1 (BicC family RNA binding protein 1)
- Mef2c (myocyte enhancer factor 2C)
- Daw1 (dynein assembly factor with WDR repeat domains 1)
- Pcsk6 (proprotein convertase subtilisin/kexin type 6)
- Odad4 (outer dynein arm complex subunit 4)
- Cep290 (centrosomal protein 290)
- Galnt11 (polypeptide N-acetylgalactosaminyltransferase 11)
- Tmem67 (transmembrane protein 67)
- Tbc1d32 (TBC1 domain family, member 32)
- Nkx3-2 (NK3 homeobox 2)
- Mks1 (MKS transition zone complex subunit 1)
- Anks6 (ankyrin repeat and sterile alpha motif domain containing 6)
- Daam2 (dishevelled associated activator of morphogenesis 2)
- Nat8f5 (N-acetyltransferase 8 (GCN5-related) family member 5)
- Folr1 (folate receptor alpha)
- Cfap45 (cilia and flagella associated protein 45)
- Dync2h1 (dynein cytoplasmic 2 heavy chain 1)
- Rttn (rotatin)
- Shh (sonic hedgehog signaling molecule)
- Ihh (Indian hedgehog)
- Tgif1 (TGFB-induced factor homeobox 1)
- Odad2 (outer dynein arm docking complex subunit 2)
- Ap1b1 (adaptor protein complex AP-1, beta 1 subunit)
- Tbx2 (T-box 2)
- Dnah11 (dynein, axonemal, heavy chain 11)
- Dvl2 (dishevelled segment polarity protein 2)
- Rbpj (recombination signal binding protein for immunoglobulin kappa J region)
- Psen1 (presenilin 1)
- Lbx1 (ladybird homeobox 1)
- Pkd2 (polycystin 2, transient receptor potential cation channel)
- Ift74 (intraflagellar transport 74)
- Tgfbr2 (transforming growth factor, beta receptor II)
- Tbx1 (T-box 1)
- Vangl2 (VANGL planar cell polarity 2)
- Aldh1a2 (aldehyde dehydrogenase family 1, subfamily A2)
- Cfap52 (cilia and flagella associated protein 52)
- Tbx20 (T-box 20)
- Ofd1 (OFD1, centriole and centriolar satellite protein)
- Notch2 (notch 2)
- Cirop (ciliated left-right organizer metallopeptidase)
- Hif1a (hypoxia inducible factor 1, alpha subunit)
- Dvl1 (dishevelled segment polarity protein 1)
- Lefty1
- Dnaaf19 (dynein axonemal assembly factor 19)
- Drc1 (dynein regulatory complex subunit 1)
- Ccdc39 (coiled-coil domain containing 39)
- Aplnr (apelin receptor)
- Rfx3 (regulatory factor X, 3 (influences HLA class II expression))
- Smad3 (SMAD family member 3)
- Arl13b (ADP-ribosylation factor-like 13B)
- Ift88 (intraflagellar transport 88)
- Stil (Scl/Tal1 interrupting locus)
- Cnot3 (CCR4-NOT transcription complex, subunit 3)
- Nphp3 (nephronophthisis 3 (adolescent))
- Acvr1 (activin A receptor, type 1)
- Ciroz (ciliated left-right organizer protein containing ZP-N domains)
- Dnaaf3 (dynein, axonemal assembly factor 3)
- Sox17 (SRY (sex determining region Y)-box 17)
- Dll1 (delta like canonical Notch ligand 1)
- Ift140 (intraflagellar transport 140)
- Asb2 (ankyrin repeat and SOCS box-containing 2)
- Pcsk5 (proprotein convertase subtilisin/kexin type 5)
- Nkx2-5 (NK2 homeobox 5)
- Hand2 (heart and neural crest derivatives expressed 2)
- Mical2 (microtubule associated monooxygenase, calponin and LIM domain containing 2)
- Eng (endoglin)
- Mns1 (meiosis-specific nuclear structural protein 1)
- Dnaaf4 (dynein axonemal assembly factor 4)
- Nodal (nodal growth differentiation factor)
- Foxn4 (forkhead box N4)
- Kif3a (kinesin family member 3A)
- Cfap53 (cilia and flagella associated protein 53)
- Dync2li1 (dynein cytoplasmic 2 light intermediate chain 1)
- Pitx2 (paired-like homeodomain transcription factor 2)
- Ift52 (intraflagellar transport 52)
- Nek8 (NIMA (never in mitosis gene a)-related expressed kinase 8)
- Sufu (SUFU negative regulator of hedgehog signaling)
- Tbx3 (T-box 3)
- Smad2 (SMAD family member 2)
- C2cd3 (C2 calcium-dependent domain containing 3)
- Fgf10 (fibroblast growth factor 10)
- Gja1 (gap junction protein, alpha 1)
- Ccdc40 (coiled-coil domain containing 40)
- Odad3 (outer dynein arm docking complex subunit 3)
- Rpgrip1l (Rpgrip1-like)
- Alg5 (ALG5 dolichyl-phosphate beta-glucosyltransferase)
- Cfc1 (cryptic, EGF-CFC family member 1)
- Disp1 (dispatched RND transporter family member 1)
- Hand1 (heart and neural crest derivatives expressed 1)
- Ift25 (intraflagellar transport 25)
- Pskh1 (protein serine kinase H1)
- Noto (notochord homeobox)
- Dnaaf2 (dynein, axonemal assembly factor 2)
- Acvr2a (activin receptor IIA)
- Dnai2 (dynein axonemal intermediate chain 2)
- Smo (smoothened, frizzled class receptor)
- Enkur (enkurin, TRPC channel interacting protein)
- Ift172 (intraflagellar transport 172)
- Tmem107 (transmembrane protein 107)
- Mmp21 (matrix metallopeptidase 21)
- Drc4 (dynein regulatory complex subunit 4)
- Setdb2 (SET domain, bifurcated 2)
- Tmed2 (transmembrane p24 trafficking protein 2)
- Ift122 (intraflagellar transport 122)
- Mesp1 (mesoderm posterior 1)
- Lrp6 (low density lipoprotein receptor-related protein 6)
- Cripto (cripto, EGF-CFC family member)
- T (brachyury, T-box transcription factor T)
- Kdm2a (lysine (K)-specific demethylase 2A)
- Srf (serum response factor)

GO term: left/right pattern formation
The pattern specification process that results in the subdivision of the left/right axis in space to define an area or volume in which specific patterns of cell differentiation will take place or in which cells interpret a specific environment.
Identifier: GO:0060972
Parent terms: is a regionalization
Child terms with annotated genes: determination of left/right symmetry (137); embryonic heart tube left/right pattern formation (7); left/right axis specification (14)
